# gut granule

Organism: Caenorhabditis elegans
Source: Gene Ontology annotations
Aspect: cellular component
Evidence codes: IDA direct assay

A lysosome-related organelle contained within the intestinal cells of the nematode C. elegans. Gut granules are acidified, birefringent, autofluorescent, and contain the vacuolar H+-ATPase. They also serve as sites of cellular zinc storage.

Genes annotated directly (3):
- glo-1 (Ras-related protein Rab): located in, IDA PMID:15843430
- zipt-2.3 (Zinc transporter ZIP3): located in, IDA (part of intestinal cell) PMID:30996251
- mrp-4 (Multidrug resistance-associated protein 1): located in, IDA PMID:17947407

Further genes annotated to more specific terms (2):
cdf-2, lmp-1

Identifier: GO:0044840
Parent terms: is a cytoplasmic vesicle
Child terms with annotated genes: gut granule membrane (3)
